# IL9 signaling

Organism: Homo sapiens
Source: Harmonizome dataset WikiPathways Pathways 2024
Set type: pathway
Association: protein-pathway associations from curated pathways
Measurement: association by literature curation

Genes (17):
CDK9, GRB2, IL2RG, IL9, IL9R, JAK1, JAK3, MAP2K1, MAP2K2, MAPK1, MAPK3, PIK3R1, PIK3R2, STAT1, STAT3, STAT5A, STAT5B

Link: https://www.wikipathways.org/pathways/WP22.html
